# eye cancer cell

Organism: Homo sapiens
Source: Harmonizome dataset TISSUES Text-mining Tissue Protein Expression Evidence Scores
Set type: tissue
Association: protein-tissue associations from automated text-mining of biomedical literature
Measurement: association by text-mining

A cell of a cancerous growth in any part of the eye. (BRENDA Tissue and Enzyme Source Ontology, BTO_0000579)

Genes (241):
RBP3, CRX, RB1, PDE6G, ZBED4, ARR3, NRL, TRHDE, ASMT, SH3BP4, AIPL1, SAG, ENO2, NR2E3, PDE6B, GRIK5, SHANK2, EGFLAM, RHO, RCVRN, SUSD2, SERPINB1, MDM2, CASP3, TP53,
CDK10, NUB1, PAX6, CETN1, OTX2, SNCG, SKP2, CRH, KIF4A, CRHR1, MVP, SAFB, DDX53, ILK, BAX, CALM3, CALM2, NR2E1, CALM1, RS1, TFAP2B, RHAG, PGPEP1, PXDN, CXADR,
GJA3, CETN2, SERPINF1, SLC5A6, FASN, RCOR1, SLC1A7, PDZD4, AXL, PLCB2, CIITA, ANXA5, TGFBR2, TICAM2, ABCG2, ULBP2, NR2F1, CASP9, GNB3, CNTN6, POU3F2, VSX2, RLBP1, ESRRB, SUCLG2,
CDK1, SRC, HMGA2, CCNE2, BAG3, ESD, CRYAB, EPCAM, TMEM132D, ACACB, DCD, CD276, ATIC, SUMO2, DCT, EPS15, SLC1A6, CDKN1A, TXNDC9, GRK1, GTF2B, MMP2, PARP1, KDM1A, TIMP2,
ABCF3, INSR, PDCL, CACNA1G, VIP, CRYAA, PPEF1, CDK5, TGFB1, AK1, MYCN, BCL2L11, CCN1, MCM2, PTER, PPARA, BIRC5, TRPM7, ABCF1, HLA-B, PDC, SLC1A2, ELK1, PHYH, GFAP,
LRP6, GRIN2D, MTOR, ROCK1P1, GNAT2, H2AX, PDE6A, NDRG1, INS, CCNE1, ABCB10, ABCF2, ABCB7, GRK3, GTSE1, DDX1, ABCA12, DRAM1, E2F4, ABCA7, TOP1, FADS2, PPOX, MIRLET7C, ABCE1,
OPN1LW, OPN1MW2, MYH10, MIR22, OPN1MW, NUTM1, MIR10B, BHLHE23, FABP12, ANOS1, MDM4, MIR17, ABCC1, ADRA2C, UCN, UCN3, NFATC3, PDCD1LG2, OPN1SW, MEIS1, JAG2, IRS1, DDX47, ROCK2, H3-7,
H3-3B, H3-3A, EP300, SNAI1, CAPNS1, SNRNP200, GLB1, NEFL, GNAT1, FGF3, DRD4, IFNGR1, IGF1, AKT1, IKBKG, RACK1, MAGEA3, KIRREL2, MIR191, SP6, IL2, RD3, PAX3, TFF2, CD80,
TFF1, MSI1, FABP9, CDKN2A, HLA-A, KIRREL1, AANAT, DEK, RELN, B2M, IL1RN, NOVA2, MAP2, E2F3, MCRIP2, MAP1LC3B, FOLR1, ROCK1, CD82, SEBOX, CD177, FLT4, CD70, NCOR1, TNFSF9,
FGFR4, NANOG, GRIK1, SHBG, SFRP2, FN1, FKBP1A, CASP6, MYH9, FECH, DNAJB1, CYLD, EPHA2, CDC25A, ADCYAP1, ABCC4
